GO term: R8 cell differentiation
Species: Drosophila melanogaster
Database: Gene Ontology annotations
Description: The process in which a relatively unspecialized cell acquires the specialized features of the R8 photoreceptor.
Identifier: GO:0045465
Parent terms: is a compound eye photoreceptor cell differentiation
Child terms with annotated genes: R8 cell fate commitment (26); R8 cell development (12)
Aspect: biological process
Evidence codes: IMP mutant phenotype

Genes annotated directly (6):
- Egfr (Epidermal growth factor receptor): involved in, IMP (part of epidermal growth factor receptor signaling pathway) PMID:9806926
- msk (moleskin): involved in, IMP PMID:17110483
- Ras85D (Ras oncogene at 85D): involved in, IMP PMID:9806926
- rho (rhomboid): involved in, IMP PMID:9806926
- salm (spalt major): involved in, IMP PMID:15302602
- vn (vein): involved in, IMP PMID:9806926

Further genes annotated to more specific terms (33):
14-3-3epsilon, 14-3-3zeta, Actbeta, amon, ato, CadN, CadN2, Cka, daw, dpp, Fur2, gbb, hpo, kibra, l(2)gl, Mad, melt, Mer, mts, myo, Pez, put, pyd, sav, seq,
Smox, Su(dx), Tao, tkv, tld, Vps4, wts, yki
